Organism: Canis lupus familiaris
Source: Gene Ontology annotations
Aspect: biological process
Evidence codes: IBA biological aspect of ancestor; IEA electronic annotation

Genes annotated directly (4):
- DDX42 (DEAD-box helicase 42): involved in, IEA
- HTATSF1 (HIV-1 Tat specific factor 1): involved in, IBA; IEA
- SF3A1 (splicing factor 3a subunit 1): involved in, IEA
- SF3A2 (splicing factor 3a subunit 2): involved in, IBA; IEA

GO term: U2-type prespliceosome assembly
The aggregation, arrangement and bonding together of a set of components to form an U2-type prespliceosome.
Identifier: GO:1903241
Synonyms: major prespliceosome assembly; major prespliceosome formation; U2-type prespliceosome formation
Parent terms: is a spliceosomal complex assembly
